# TUHR14TKB

Organism: Homo sapiens
Source: Harmonizome dataset DepMap CRISPR Gene Dependency
Set type: cell line
Association: gene-cell line associations by sensitivity of cell line to gene knockdown
Measurement: relative cell proliferation

Renal Cell Carcinoma cell line (Cancer Dependency Map)

Genes (954):
PDE10A, RALGPS2, KCTD8, ANKS3, ARHGEF26, KLHL18, ERC2, PWWP2A, SIK1, FASTKD1, STBD1, EAF2, MELK, ZSWIM1, SCNN1B, MATN3, CIMIP2B, SLC22A8, FASTKD3, PCSK1, CPED1, DUOX1, FAM107A, PDCD2L, CHST2,
ZNF346, PRR27, RANBP10, KLHL12, SFT2D2, EPAS1, OR2L13, AGPAT5, FCRLA, TLN2, SLC5A9, AP5B1, SYT7, CXCL8, NR1H4, RBM47, CD1B, ZNF552, TM9SF1, LMF1, ANKRD13C, MTCL1, SLAMF9, FHIP2B, GRIP1,
ASTN2, KY, SLC1A7, PITX3, CLUL1, SKIDA1, GALNT16, CGGBP1, ABCB10, ADGRG2, ABCC11, CDKL1, BIN1, LGI2, PROC, TANC1, EMX1, STYXL2, STIMATE, ZNF831, MAP1B, CSF2, CCNI, PRELID3A, PARM1,
NUTM2G, BAX, SP5, C6orf136, AGBL5, GZMB, OR9G1, MYO19, OR5AP2, DGUOK, TMEM237, IFT22, MIEF1, HERC2, CSN2, SFTPB, GPBAR1, P2RX3, TSSK4, MXD3, MOV10L1, PPIP5K2, GM2A, CST9, TMEM169,
SETD9, LSMEM2, C1orf105, HCN1, TMEM87B, GARIN1A, ZNF655, LOXL4, STRIP2, NOTCH4, SLC9A9, DSTYK, FXR2, PIAS4, DNAJC7, TGFA, SCTR, MYRF, ZNF367, MAST4, PUS10, TAOK2, LYZ, PARD3B, OR5AS1,
KLHDC9, PRKCI, HMG20A, MIER3, KCNJ10, FUCA2, RHOD, SYPL2, LMOD3, SCARB2, ELMOD3, OR14C36, KLF3, LRRC52, GABRB1, CTNND1, SLC60A1, MS4A5, OSBPL8, ADH1B, SPAG8, HPSE, RAB39A, CCNO, STAT2,
HGH1, GABRR2, CREB3, FRMD6, ARHGEF38, VANGL1, FAHD2A, SLCO2A1, MTX1, ABCD4, NPFF, NECAP2, FOXD2, MORC1, SYNE3, CDH8, RAB11FIP4, DENND2A, RNPEP, ALDH1L1, FCER1G, ADAP2, LRRC55, EXOC6B, OR2Z1,
ENTREP3, SLC6A7, LRRC4B, KIF26B, TRABD2A, PI4K2B, ITPRID1, PLEKHG7, PROK2, CERS6, NFKB2, RIOX2, ADRA1A, TEC, TEKT5, TRIM39, OPALIN, SLC6A20, OR10V1, VAMP1, TMEM53, SMIM22, CLCA2, HSPB3, AGBL3,
P2RY14, RNF103, CD44, SCNN1A, ACCSL, SLC38A4, GSTM5, PLCXD2, RIT1, KRT77, PLEKHB2, NAT16, SLX4IP, CEP164, NKG7, PEX12, TNNC1, EGR4, BTBD8, PMS2, PEAK3, TNFRSF18, INPP4B, RP1, TRABD2B,
SNX32, TIGD6, TKFC, TNN, C12orf56, WNT3A, ERLIN1, SOWAHB, PYGM, GALNS, MAP7D1, NFATC4, MRNIP, ARL6IP5, CD6, KRT23, RBM23, CPS1, HEXB, DCAF12L2, KCNC4, TIE1, RTN3, REEP1, KCNE1,
ACTA1, WNT10A, PARD3, PACS1, CDC50A, DUSP15, FRMD4B, DHRS4, DNAH10, CPLANE2, NAA11, DOCK11, CAND2, TATDN3, PPP2R5C, PTCH2, CSKMT, ARHGAP30, GALNT18, IQCH, SH2D2A, ICMT, LCORL, PWWP2B, MYO18A,
PAX8, RYR2, ZBED2, NOTCH2, SHARPIN, OR2W1, OR6K2, SPINDOC, SIGLEC5, STRA8, GFPT2, ZAR1, TMIGD1, RUFY3, KIAA0319, FIGLA, KCNN3, KIAA0586, ANKRD39, LRRC45, DCAF6, OR2F2, MACROH2A1, FBLN7, ARL5C,
ESRRB, TOR4A, ACSBG1, SGPP2, FCMR, HDAC7, KCNA10, INKA1, ANKRD23, SORCS1, SPATA46, TMED6, PCDHGB4, CISH, TM7SF2, CYB5R5, PAX2, NLGN3, OR6S1, NTMT2, SCYL2, NAA40, CREG2, CMKLR1, YPEL4,
SELENOH, RXRG, USP42, TMF1, APOBR, CCDC87, TSR3, TMEM69, SLC4A5, NPTXR, MPEG1, TRAPPC9, KCTD2, GSTM4, BATF2, CCDC157, CA7, STARD3, SLC44A3, ZMYND10, H1-3, SPTBN2, CEP95, XK, CYB561D2,
COL28A1, C17orf75, PEX6, IFIH1, MPV17L2, PLOD3, MCFD2, GAS2L2, ZNF337, DHRS13, TMEM212, NCK2, MDH1B, POFUT3, TDP2, PPM1J, PRSS35, RDH16, HECTD3, UBTD2, WFDC11, GLI2, CPNE2, SLC17A2, OR8K5,
LIMK1, RASEF, DNAH1, OR2T35, ULBP2, BACE1, SIPA1, FLNB, STEAP1B, ERN2, EPHA4, OR5AU1, LRGUK, GSTM3, C6orf120, PCDH18, FZD8, TMEM196, LPGAT1, ZNF853, FABP1, HEPH, CD209, PARD6B, KATNIP,
PPIL6, NENF, UQCC2, PDGFA, RAP1GAP2, RTN4RL2, MUTYH, REC8, ATN1, RAB33B, NCOR2, OR2T27, UCK1, LVRN, GRIN2A, NR1I3, CFAP45, INKA2, RND3, GFY, RELL1, OVGP1, GTSF1, TRIP10, PEX11B,
SLC16A12, ALG5, USP19, NME3, ARHGEF28, POU1F1, TMEM39A, GPHA2, PRKAR2A, DPPA5, MAP1LC3A, EPHX4, CRYGN, SFTPC, KLK8, NKX2-8, FBXL16, LNX1, SPMIP8, DNAJC4, SLITRK4, HOXD11, GPR179, STK11, NDUFAF2,
EOGT, RGR, KLHL33, TMEM63A, ZDHHC17, ZNF532, RFX5, ZNF808, NCR2, PSD4, PHF24, VCPKMT, MS4A15, TCF20, S100A2, OR7C2, TCF7L1, TMEM14A, HLA-DMA, SPATA31E1, PLK2, COL8A1, SPINK8, PPP4R4, OR2T29,
NKD2, DEDD2, REEP2, ZFP69B, MXD1, PRDM13, TARS3, ROBO1, PFKFB4, SYNJ2, GALE, POFUT1, KCNJ8, ANKRD17, SETX, TCF19, PDSS2, CNBD2, SIKE1, UIMC1, CD200R1, SMPD2, PPP1R16A, BCL2L13, IRF1,
GNPNAT1, HOXC10, IGFN1, DDR2, SLC6A17, RNF152, SNCG, CSF1, KCNIP3, SLC10A4, ATP5IF1, WSCD1, ANKRA2, APAF1, NR2F6, CGRRF1, C11orf86, ANGPTL4, ARL6IP6, C2CD4B, PEX11G, SH3BP5L, UBL4B, CALN1, AFF3,
RCOR2, MPZL1, PEX10, ZNF622, HNF1B, ECE1, ZNF692, TENM4, CASP2, KRT80, ZNF746, KLC1, TMEM115, PITPNM1, TNS1, KCNJ3, C2orf68, SH2B1, LAG3, MAP4K2, MT3, FAM120A, H4C2, NCOA6, KRT33B,
KLHDC1, PPARGC1B, TBC1D26, PRKAR1B, LAMP5, FOXJ2, RNASE1, TMEM89, CCNT2, NUDT12, TMEM11, HTR1F, EMX2, HPS6, TYROBP, ZKSCAN4, LRMDA, MXI1, PPP1R12C, ETFB, RTL5, ANO1, CHURC1, TMEM243, QSOX2,
CLEC10A, GRIK3, RNF126, CRYGB, TBL2, MCEE, CBLIF, ETV1, ELAC1, GLS2, ASB6, TOR1AIP2, PLAC9, CREG1, MTM1, HAO2, MEMO1, DNMBP, HAPLN3, LRP2, OPRK1, TAFA4, PGM2, ZBTB40, TRPA1,
CDCA3, RBPMS, TESK1, PALM, ARF5, C1QTNF9, KIFC3, MMP2, CHMP4A, DSC1, PILRA, SHISA2, DUSP26, CERCAM, CACNA1D, EFHC1, GFRA2, NUB1, KRTCAP2, ODAD2, TMTC2, EHD3, RNFT1, FYB2, HTR1B,
DIPK1A, TBC1D12, L1CAM, WDR13, OSBPL10, ARHGAP19, MAGI1, MTMR1, LRRC28, GIPC3, SLC16A1, KLHDC8B, SOS1, QSOX1, EIF4E3, CHLSN, INPP4A, CD1D, KCNK12, AKR1A1, PSME4, LMNB2, ESM1, SLC35F3, MTA2,
KIF12, GBA1, RMND5A, TAMALIN, VPS13C, LHX1, SUGP2, AHRR, TPSAB1, GLRX2, CA5B, E2F1, SHCBP1, PODNL1, OR8U1, C11orf58, SLC6A15, LOXL1, FGF8, KLF7, CYP4X1, SETD6, RAB13, LDHAL6B, MYBPHL,
OR4C15, BFSP2, DNAJC10, PLEKHG3, ROPN1L, ABTB3, NUFIP2, ELOA, MLC1, DUSP19, FAM135B, PIP4K2A, PIK3R2, TGM2, TOMM70, CCDC62, BNIP5, SH3KBP1, HNRNPUL2, ARPP19, ANKRD53, PEX14, IGSF3, ART1, PABPC1L,
STX11, PEX3, PGBDF, PCDH7, IL3, PPP1R18, FADD, C12orf57, ATOSB, PPP1R14A, ATG14, C1orf52, BMPER, OR2G3, STT3B, DMRT1, OPCML, SAMD14, CALU, PRSS12, ART3, ZNF253, CNTF, POLL, QTRT2,
SDR39U1, SOCS7, DPYSL2, KIF21B, CRYGA, CRTAP, NYAP1, FST, CSRNP3, ETNK2, PCMTD2, PCSK9, C6orf62, NECAB3, HSD17B7, CNIH4, PPP4R3B, NXPH1, ARHGAP6, PNPLA3, PDE12, TDRD7, GRIN2B, PRKAA2, USP50,
ITGB1BP2, SORCS3, BMERB1, HOMEZ, TRANK1, ITGB6, ADAM12, THAP9, ZGRF1, RPS6KA1, WDR54, MYO1C, UQCC3, NTAN1, PSTPIP1, TIMM8A, TSNAXIP1, MRAS, SIRT3, TYW3, METTL24, CD37, FOXS1, NOCT, BDNF,
CELF3, RAB43, PET117, DAZAP2, ZC3H12B, NDUFV2, CLDND2, SUN1, PHF14, SELENOS, CARD11, SPMAP2, JUN, CEP43, HNF4G, WDR45, PON3, ACOX2, CLIC3, LIM2, CORO6, RPE65, CMIP, KIAA1143, FOXH1,
ATP10D, DBF4B, C8G, COL24A1, KAT2B, TECRL, KRT28, RAB11A, ZNF496, CFAP65, RASSF5, WASHC2C, LACTB2, TPBGL, UCHL5, KRT12, EGFL8, VWCE, ARHGEF25, FAM219A, RAB34, LCN15, CCDC88B, SYT12, PLXNA1,
SLC39A9, GSDMB, LSP1, DSG3, SLC25A17, BFSP1, OCIAD1, POF1B, FKBP7, DLG5, ZNF835, TPH2, TPD52L1, SCGB1D2, FRYL, MGAT2, C1QTNF7, DDN, TMEM179B, MMP8, THEM5, BTN1A1, LUC7L2, TFAP2E, SAC3D1,
GCNT1, TMEM132E, MT1H, SLC25A24, CDK5, TLR9, ICAM4, ABHD11, GPHN, DPEP3, POLE3, ZSCAN25, UBE3C, TFDP2, KREMEN1, ATP5MC1, MSX2, PEX13, FHOD1, PGBD2, PRTN3, ARG2, BSCL2, CLCA4, MTMR7,
SERPINB7, GLUD2, HBEGF, MYF5, ZNF582, DPM2, GRID2, SIGLEC9, SETD2, RNF6, CD33, ATP12A, PRMT7, BRCA2, MIEF2, MLLT6, CCNYL1, ZFP1, MTCH1, GOLGA8M, SCN10A, SOCS1, MINDY2, RGS7BP, CCN5,
CATSPERE, HS3ST2, MS4A10, GOT1, EPHA5, NEGR1, ANP32B, CD163L1, TRPM5, ZNF280B, RAD54L, AMBRA1, GLIS3, MYCT1, AKIRIN1, MXRA5, CLU, RAG2, UQCC1, AFAP1L2, TWF1, RGN, PREP, CACYBP, C5orf24,
INSIG1, HINT2, CLSTN3, WNT2B, CPT2, CCDC66, ATP6V1B1, FNDC7, ENDOG, DAGLB, ZNF511, WWP1, PTPRU, KLHDC10, SCYL1, PCDH11X, MCUB, GALR3, FGF6, SLC16A7, TMEM215, IER5L, DSCC1, GDPD5, RBM5,
TXNDC2, WWTR1, CDC25A, NDUFB11

Link: https://depmap.org/portal/cell_line/ACH-000317
